GO term: pyridoxine biosynthetic process
Species: Candida tropicalis MYA-3404
Database: Gene Ontology annotations
Description: The chemical reactions and pathways resulting in the formation of pyridoxine, 2-methyl-3-hydroxy-4,5-bis(hydroxymethyl)pyridine, one of the vitamin B6 compounds.
Identifier: GO:0008615
Synonyms: pyridoxine anabolism; pyridoxine biosynthesis; pyridoxine formation; pyridoxine synthesis
Parent terms: is a pyridoxine metabolic process; is a vitamin B6 biosynthetic process
Aspect: biological process
Evidence codes: IEA electronic annotation

Genes annotated directly (1):
- PDX3 (pyridoxamine-phosphate oxidase): acts upstream of or within, IEA
